# exocytic vesicle (GO:0070382)

Organism: Homo sapiens
Source: miEAA, GO Annotations indirect mature

microRNAs (305):
hsa-miR-450a-1-3p, hsa-miR-4659a-3p, hsa-miR-6513-5p, hsa-miR-4797-5p, hsa-miR-3180-5p, hsa-miR-6788-5p, hsa-miR-3689a-3p, hsa-miR-6867-3p, hsa-miR-539-5p, hsa-miR-128-3p, hsa-miR-6887-3p, hsa-miR-4711-3p, hsa-miR-567, hsa-miR-30e-5p, hsa-miR-30c-2-3p, hsa-miR-299-5p, hsa-miR-3913-5p, hsa-miR-362-3p, hsa-miR-4662a-3p, hsa-miR-6881-3p, hsa-miR-3197, hsa-miR-26a-5p, hsa-miR-134-5p, hsa-miR-3120-5p, hsa-miR-122-5p,
hsa-miR-483-3p, hsa-miR-107, hsa-miR-4755-5p, hsa-miR-3652, hsa-miR-4256, hsa-miR-485-5p, hsa-miR-5787, hsa-miR-519c-3p, hsa-miR-6721-5p, hsa-miR-486-3p, hsa-miR-6086, hsa-miR-4780, hsa-miR-4643, hsa-miR-4520-3p, hsa-miR-6851-5p, hsa-miR-7977, hsa-miR-557, hsa-miR-320a-3p, hsa-miR-6499-3p, hsa-miR-153-5p, hsa-miR-3691-5p, hsa-miR-4654, hsa-miR-3929, hsa-miR-593-3p, hsa-miR-513b-5p,
hsa-miR-432-3p, hsa-miR-4648, hsa-miR-4775, hsa-miR-4457, hsa-miR-6771-3p, hsa-miR-4649-3p, hsa-miR-6875-3p, hsa-miR-20b-5p, hsa-miR-6716-5p, hsa-miR-576-5p, hsa-miR-766-5p, hsa-miR-5698, hsa-miR-7159-5p, hsa-miR-3689b-3p, hsa-miR-5047, hsa-miR-6832-3p, hsa-miR-29a-3p, hsa-miR-190b-5p, hsa-miR-7113-3p, hsa-miR-7156-3p, hsa-miR-4430, hsa-miR-30b-3p, hsa-miR-6739-3p, hsa-miR-1304-3p, hsa-miR-103a-3p,
hsa-miR-204-5p, hsa-miR-6741-3p, hsa-miR-4524a-3p, hsa-miR-6516-5p, hsa-miR-211-3p, hsa-miR-6795-3p, hsa-miR-127-5p, hsa-miR-3680-3p, hsa-miR-599, hsa-miR-3145-3p, hsa-miR-6799-5p, hsa-miR-6880-5p, hsa-miR-595, hsa-let-7e-5p, hsa-miR-3923, hsa-miR-143-5p, hsa-miR-302c-5p, hsa-miR-505-3p, hsa-miR-450b-5p, hsa-miR-17-5p, hsa-miR-5691, hsa-miR-548al, hsa-miR-7106-5p, hsa-let-7b-5p, hsa-miR-6867-5p,
hsa-miR-6832-5p, hsa-miR-887-5p, hsa-miR-7847-3p, hsa-miR-301a-5p, hsa-miR-122-3p, hsa-miR-30d-5p, hsa-miR-4735-5p, hsa-miR-451b, hsa-miR-5197-3p, hsa-miR-4485-5p, hsa-miR-623, hsa-miR-6507-3p, hsa-miR-375-3p, hsa-miR-4763-3p, hsa-miR-28-5p, hsa-miR-3941, hsa-miR-197-3p, hsa-miR-4469, hsa-miR-545-3p, hsa-miR-4769-5p, hsa-miR-3661, hsa-miR-3672, hsa-miR-582-5p, hsa-miR-30c-5p, hsa-miR-519a-3p,
hsa-miR-5587-3p, hsa-miR-5586-5p, hsa-miR-6778-3p, hsa-let-7i-5p, hsa-miR-297, hsa-miR-1273h-5p, hsa-miR-519d-3p, hsa-miR-4279, hsa-miR-211-5p, hsa-miR-124-3p, hsa-miR-223-5p, hsa-miR-3689d, hsa-miR-603, hsa-miR-302a-5p, hsa-miR-2276-3p, hsa-miR-4297, hsa-miR-6890-3p, hsa-miR-142-5p, hsa-miR-5581-5p, hsa-miR-4635, hsa-miR-196a-3p, hsa-miR-325, hsa-miR-3194-3p, hsa-miR-4731-5p, hsa-miR-6892-3p,
hsa-miR-6826-3p, hsa-miR-4685-3p, hsa-miR-6895-3p, hsa-miR-6883-5p, hsa-miR-218-5p, hsa-miR-93-5p, hsa-miR-3667-3p, hsa-miR-3122, hsa-miR-3191-5p, hsa-miR-526b-3p, hsa-miR-1301-3p, hsa-miR-6811-3p, hsa-miR-24-3p, hsa-miR-582-3p, hsa-miR-6765-5p, hsa-miR-877-3p, hsa-miR-3149, hsa-miR-98-5p, hsa-miR-6764-5p, hsa-miR-7160-5p, hsa-miR-4750-3p, hsa-miR-1247-3p, hsa-miR-455-3p, hsa-miR-27a-3p, hsa-miR-4505,
hsa-miR-215-5p, hsa-miR-4638-5p, hsa-miR-26b-5p, hsa-miR-31-5p, hsa-miR-7151-3p, hsa-miR-219b-3p, hsa-miR-2681-5p, hsa-miR-4284, hsa-miR-4786-3p, hsa-miR-4287, hsa-miR-6805-3p, hsa-miR-8485, hsa-miR-449c-3p, hsa-miR-4438, hsa-miR-30c-1-3p, hsa-miR-4445-3p, hsa-miR-1-3p, hsa-miR-148a-3p, hsa-miR-329-3p, hsa-miR-6754-3p, hsa-miR-574-5p, hsa-miR-30b-5p, hsa-miR-4736, hsa-miR-5688, hsa-miR-4703-3p,
hsa-miR-190a-3p, hsa-miR-6514-3p, hsa-miR-1207-5p, hsa-miR-30a-5p, hsa-miR-192-5p, hsa-miR-590-3p, hsa-miR-6849-5p, hsa-miR-18b-5p, hsa-miR-7-1-3p, hsa-miR-6890-5p, hsa-miR-4446-5p, hsa-let-7c-5p, hsa-miR-5006-3p, hsa-miR-4273, hsa-miR-6837-3p, hsa-miR-4768-3p, hsa-miR-7843-3p, hsa-miR-1915-3p, hsa-miR-3170, hsa-miR-5007-5p, hsa-miR-299-3p, hsa-miR-4726-3p, hsa-miR-301b-5p, hsa-miR-423-3p, hsa-miR-6789-3p,
hsa-miR-3135b, hsa-miR-411-5p, hsa-miR-129-5p, hsa-miR-6513-3p, hsa-miR-4659b-3p, hsa-miR-3685, hsa-miR-7156-5p, hsa-miR-5011-5p, hsa-miR-6779-5p, hsa-miR-6787-3p, hsa-miR-133a-3p, hsa-miR-4478, hsa-miR-6785-5p, hsa-miR-1281, hsa-miR-890, hsa-miR-504-3p, hsa-miR-4789-3p, hsa-miR-193b-5p, hsa-miR-155-3p, hsa-miR-6864-3p, hsa-miR-1244, hsa-miR-7111-3p, hsa-miR-329-5p, hsa-miR-1305, hsa-miR-631,
hsa-miR-3681-5p, hsa-miR-6888-3p, hsa-miR-4707-3p, hsa-miR-5693, hsa-miR-302f, hsa-miR-6855-5p, hsa-miR-6134, hsa-miR-106a-5p, hsa-miR-10a-3p, hsa-miR-759, hsa-miR-7852-3p, hsa-miR-7-2-3p, hsa-miR-665, hsa-miR-5590-3p, hsa-miR-3689c, hsa-miR-1277-5p, hsa-miR-6840-3p, hsa-miR-3928-3p, hsa-miR-6809-5p, hsa-miR-466, hsa-miR-130b-3p, hsa-miR-140-5p, hsa-miR-6780a-5p, hsa-miR-7150, hsa-miR-106b-5p,
hsa-miR-377-5p, hsa-miR-1307-3p, hsa-miR-199a-3p, hsa-miR-149-3p, hsa-miR-6847-3p, hsa-miR-6818-3p, hsa-miR-20a-5p, hsa-miR-6778-5p, hsa-miR-519b-3p, hsa-miR-125b-2-3p, hsa-miR-4258, hsa-miR-4738-5p, hsa-miR-130b-5p, hsa-miR-495-3p, hsa-miR-412-3p, hsa-miR-507, hsa-miR-3680-5p, hsa-miR-4753-3p, hsa-miR-8055, hsa-miR-6780a-3p, hsa-miR-421, hsa-miR-190a-5p, hsa-miR-1233-5p, hsa-miR-3065-5p, hsa-miR-6884-5p,
hsa-miR-5690, hsa-miR-335-5p, hsa-miR-4722-5p, hsa-miR-4728-5p, hsa-miR-214-5p
